Organism: Danio rerio
Source: Gene Ontology annotations
Aspect: biological process
Evidence codes: IBA biological aspect of ancestor

Genes annotated directly (2):
- sack1ha (scaffolding CK1 anchoring protein Ha): involved in, IBA
- sack1hb (scaffolding CK1 anchoring protein Hb): involved in, IBA

Further genes annotated to more specific terms (19):
mapre1b gas2l2 cep192 pcm1 filip1l mid2 gas2l1 mapre1a si:dkey-243i1.1 odf2a ccdc14 snx10a mapre3b sack1d klhl21 luzp1 stil mapre3a cttnbp2nla

GO term: protein localization to cytoskeleton
A process in which a protein is transported to, or maintained in, a location within the cytoskeleton.
Identifier: GO:0044380
Synonyms: protein localisation to cytoskeleton
Parent terms: is a protein localization to organelle
Child terms with annotated genes: chromosome passenger complex localization to spindle midzone (1); protein localization to microtubule cytoskeleton (15); protein localization to actin cytoskeleton (3)
